microRNA set: circadian regulation of translation
Species: Homo sapiens
Database: miEAA, miRPathDB GO Biological process mature

microRNAs (2):
hsa-miR-6782-3p, hsa-miR-450a-2-3p
